Organism: Homo sapiens
Source: HumanCyc, ConsensusPathDB

Genes (70):
- IP6K2 (inositol hexakisphosphate kinase 2)
- ITPKC (inositol-trisphosphate 3-kinase C)
- PIK3C2A (phosphatidylinositol-4-phosphate 3-kinase catalytic subunit type 2 alpha)
- PI4K2B (phosphatidylinositol 4-kinase type 2 beta)
- MTMR14 (myotubularin related protein 14)
- PTEN (phosphatase and tensin homolog)
- PLCD1 (phospholipase C delta 1)
- SYNJ2 (synaptojanin 2)
- IPMK (inositol polyphosphate multikinase)
- PIK3CD (phosphatidylinositol-4,5-bisphosphate 3-kinase catalytic subunit delta)
- PIP4K2B (phosphatidylinositol-5-phosphate 4-kinase type 2 beta)
- PI4K2A (phosphatidylinositol 4-kinase type 2 alpha)
- PIP5K1B (phosphatidylinositol-4-phosphate 5-kinase type 1 beta)
- ITPKA (inositol-trisphosphate 3-kinase A)
- OCRL (OCRL inositol polyphosphate-5-phosphatase)
- PIP5K1C (phosphatidylinositol-4-phosphate 5-kinase type 1 gamma)
- PIK3C2B (phosphatidylinositol-4-phosphate 3-kinase catalytic subunit type 2 beta)
- PLCG1 (phospholipase C gamma 1)
- PIP4P2 (phosphatidylinositol-4,5-bisphosphate 4-phosphatase 2)
- INPP5B (inositol polyphosphate-5-phosphatase B)
- INPP5D (inositol polyphosphate-5-phosphatase D)
- FIG4 (FIG4 phosphoinositide 5-phosphatase)
- PIK3R2 (phosphoinositide-3-kinase regulatory subunit 2)
- PIKFYVE (phosphoinositide kinase, FYVE-type zinc finger containing)
- PLCZ1 (phospholipase C zeta 1)
- TMEM216 (transmembrane protein 216)
- INPPL1 (inositol polyphosphate phosphatase like 1)
- IPPK (inositol-pentakisphosphate 2-kinase)
- INPP5J (inositol polyphosphate-5-phosphatase J)
- PLCE1 (phospholipase C epsilon 1)
- ITPKB (inositol-trisphosphate 3-kinase B)
- PIP5KL1 (phosphatidylinositol-4-phosphate 5-kinase like 1)
- PLCB4 (phospholipase C beta 4)
- PIK3CB (phosphatidylinositol-4,5-bisphosphate 3-kinase catalytic subunit beta)
- PPIP5K2 (diphosphoinositol pentakisphosphate kinase 2)
- MINPP1 (multiple inositol-polyphosphate phosphatase 1)
- PLCB2 (phospholipase C beta 2)
- MTMR3 (myotubularin related protein 3)
- PIK3R3 (phosphoinositide-3-kinase regulatory subunit 3)
- SYNJ1 (synaptojanin 1)
- PIP5K1A (phosphatidylinositol-4-phosphate 5-kinase type 1 alpha)
- PLCH2 (phospholipase C eta 2)
- PIK3R5 (phosphoinositide-3-kinase regulatory subunit 5)
- SACM1L (SAC1 like phosphatidylinositide phosphatase)
- PIK3C2G (phosphatidylinositol-4-phosphate 3-kinase catalytic subunit type 2 gamma)
- INPP5A (inositol polyphosphate-5-phosphatase A)
- PIK3R1 (phosphoinositide-3-kinase regulatory subunit 1)
- PLCG2 (phospholipase C gamma 2)
- PIK3R6 (phosphoinositide-3-kinase regulatory subunit 6)
- PLCB3 (phospholipase C beta 3)
- PIP4P1 (phosphatidylinositol-4,5-bisphosphate 4-phosphatase 1)
- IP6K1 (inositol hexakisphosphate kinase 1)
- PIK3CG (phosphatidylinositol-4,5-bisphosphate 3-kinase catalytic subunit gamma)
- ITPK1 (inositol-tetrakisphosphate 1-kinase)
- PIP5K1P1 (phosphatidylinositol-4-phosphate 5-kinase type 1 pseudogene 1)
- PIK3C3 (phosphatidylinositol 3-kinase catalytic subunit type 3)
- PLCH1 (phospholipase C eta 1)
- PI4KA (phosphatidylinositol 4-kinase alpha)
- PLCB1 (phospholipase C beta 1)
- PIP4K2A (phosphatidylinositol-5-phosphate 4-kinase type 2 alpha)
- PIK3R4 (phosphoinositide-3-kinase regulatory subunit 4)
- IP6K3 (inositol hexakisphosphate kinase 3)
- PLCD3 (phospholipase C delta 3)
- PLCD4 (phospholipase C delta 4)
- PIK3CA (phosphatidylinositol-4,5-bisphosphate 3-kinase catalytic subunit alpha)
- CDIPT (CDP-diacylglycerol--inositol 3-phosphatidyltransferase)
- INPP5K (inositol polyphosphate-5-phosphatase K)
- PI4KB (phosphatidylinositol 4-kinase beta)
- PIP4K2C (phosphatidylinositol-5-phosphate 4-kinase type 2 gamma)
- PPIP5K1 (diphosphoinositol pentakisphosphate kinase 1)

Pathway: superpathway of inositol phosphate compounds
